nucleoside triphosphate catabolic process
Gallus gallus, Gene Ontology annotations

The chemical reactions and pathways resulting in the breakdown of a nucleoside triphosphate, a compound consisting of a nucleobase linked to a deoxyribose or ribose sugar esterified with triphosphate on the sugar.

Identifier: GO:0009143
Synonyms: nucleoside triphosphate breakdown; nucleoside triphosphate catabolism; nucleoside triphosphate degradation
Parent terms: is a catabolic process; is a nucleoside triphosphate metabolic process
Child terms with annotated genes: CTP catabolic process (1); UTP catabolic process (1)
Aspect: biological process
Evidence codes: IBA biological aspect of ancestor; IEA electronic annotation

Genes annotated directly (4):
- ENPP1 (ectonucleotide pyrophosphatase/phosphodiesterase 1): involved in, IBA; IEA
- ENPP3 (ectonucleotide pyrophosphatase/phosphodiesterase 3): involved in, IBA; IEA
- ITPA (inosine triphosphatase): involved in, IEA
- SMPDL3A (sphingomyelin phosphodiesterase acid like 3A): involved in, IEA

Further genes annotated to more specific terms (1):
ENTPD7
